Set: nuclear-transcribed mRNA catabolic process, exonucleolytic (GO:0000291)
Species: Saccharomyces cerevisiae
Database: YeastEnrichr library GO Biological Process 2018
Set type: genes annotated to a Gene Ontology biological process

Genes (15):
RRP40, RRP45, SKI2, SKI6, SKI8, RRP43, CSL4, RRP42, MTR3, RRP4, POP2, SKI7, SKI3, RPB7, RRP46
